Organism: Arabidopsis thaliana
Source: AGRIS AtRegNet (part 1 of 5)

DAP-seq targets, PMID 27203113 (12237):
3BETAHSD/D1, 3BETAHSD/D2, 3xHMG-box1, 4CL1, 4CL2, 4CL3, 4CL5, 4CL8, 5-FCL, 5PTASE11, A/N-InvC, A/N-InvD, AAC1, AACT1, AAE11, AAE12, AAE13, AAE15, AAE16, AAE17, AAE18, AAE3, AAP1, AAP3, AAP5,
AAP7, AAPT1, AAPT2, AARE, AATP1, ABA2, ABA4, ABC4, ABCA3, ABCA4, ABCA7, ABCA9, ABCB1, ABCB11, ABCB12, ABCB13, ABCB15, ABCB18, ABCB19, ABCB2, ABCB22, ABCB24, ABCB25, ABCB27, ABCB28,
ABCB6, ABCB9, ABCC1, ABCC12, ABCC13, ABCC14, ABCC2, ABCC3, ABCC4, ABCC5, ABCC8, ABCD1, ABCF1, ABCG1, ABCG13, ABCG16, ABCG18, ABCG2, ABCG21, ABCG22, ABCG24, ABCG25, ABCG28, ABCG29, ABCG3,
ABCG34, ABCG38, ABCG39, ABCG4, ABCG41, ABCG5, ABCG6, ABCG9, ABCI10, ABCI14, ABCI16, ABCI20, ABCI8, ABCI9, ABF1, ABF3, ABF4, ABI1, ABI2, ABI3, ABI4, ABI5, ABIL2, ABO1, ABO3,
ABO5, ABS2, ACA1, ACA10, ACA11, ACA2, ACA3, ACA4, ACA8, ACBP1, ACBP3, ACC1, ACD2, ACD5, ACD6, ACHT3, ACHT4, ACHT5, ACI1, ACL, ACL5, ACLA-1, ACLB-1, ACO1, ACO2,
ACO3, ACP2, ACR10, ACR11, ACR3, ACR4, ACR7, ACR8, ACS11, ACS5, ACS7, ACS8, ACT1, ACT11, ACT7, ACT8, ACT9, ACYB-2, ADA2A, ADA2B, ADAP, ADC2, ADF1, ADF10, ADF5,
ADF9, ADK1, ADK2, ADNT1, ADR1, ADS1, ADS2, ADSS, ADT1, ADT2, ADT4, AFB4, AFO, AFP2, AFP3, AG, AGAL1, AGAL2, AGC2-1, AGD1, AGD13, AGD2, AGD6, AGD9, AGF1,
AGF2, AGG2, AGG3, AGK2, AGL103, AGL104, AGL12, AGL14, AGL15, AGL16, AGL17, AGL18, AGL20, AGL21, AGL23, AGL24, AGL33, AGL34, AGL36, AGL38, AGL39, AGL42, AGL44, AGL46, AGL48,
AGL55, AGL56, AGL57, AGL6, AGL61, AGL62, AGL65, AGL66, AGL71, AGL72, AGL79, AGL8, AGL82, AGL83, AGL86, AGL87, AGL90, AGL91, AGL95, AGO1, AGO10, AGO2, AGO3, AGO5, AGO6,
AGO9, AGP1, AGP10, AGP12, AGP15, AGP2, AGP20, AGP24, AGP25, AGP27, AGP31, AGP4, AGP5, AGP7, AGP9, AGT3, AHBP-1B, AHG1, AHL1, AHL18, AHL19, AHL22, AHP3, AIF1, AIG2,
AIG2L, AIL5, AIL6, AIL7, AILP1, AIM1, AIR1, AIR3, AIR9, AIRP1, AIRP2, AK-HSDH II, AKINBETA1, AL1, AL5, AL6, AL7, ALB3, ALB4, ALD1, ALDH10A8, ALDH11A3, ALDH2B4, ALDH2B7, ALDH2C4,
ALDH3H1, ALDH6B2, ALDH7B4, ALE1, ALG10, ALIS1, ALL1, ALMT9, ALN, ALPHA DOX2, alpha-ADR, ALPHA-VPE, ALY1, ALY2, ALY3, AMI1, AMSH1, AMT1;2, AMY1, AMY2, AMY3, AN3, ANAC026, ANAC087, ANL2,
ANN6, ANNAT1, ANNAT2, ANNAT3, ANNAT4, ANNAT7, ANT, ANT1, ANTR2, ANX2, AO, AO1, AOAT2, AOC3, AOP2, AOP3, AOS, AOX1D, AP2, AP3, AP4.3A, APC2, APC3, APC8, APD1,
APEM9, APG7, APG8A, APG9, APK, APK1A, APK2A, APK2B, APK3, APL, APL3, APL4, APM1, APO1, APO4, APR1, APRL6, APRL7, APRR2, APRR6, APS1, APS2, APS3, APT1, APT2,
APT3, APT4, APX3, APY2, AR401, AR791, ARA-2, ARA1, ARA12, ARA4, ARA6, ARAB-1, ARABIDILLO-2, ARAC9, ARAD1, ARC5, ARCK1, AREB3, ARF1, ARF10, ARF11, ARF12, ARF13, ARF16, ARF17,
ARF18, ARF19, ARF20, ARF3, ARF4, ARF6, ARF9, ARFA1B, ARFA1D, ARFB1A, ARFB1C, ARG1, ARGAH1, ARI10, ARI12, ARI2, ARI5, ARI6, ARI7, ARI8, ARI9, ARIA, ARK2, ARK3, ARL,
ARL2, ARLA1B, ARLA1C, ARO1, ARO4, ARP1, ARP4A, ARPC1A, ARPC4, ARR11, ARR15, ARR4, ARR6, ARR7, ARR9, ArRABA1h, ARV1, ARV2, AS1, AS2, ASA1, ASB1, ASD2, ASF1B, ASG4,
ASG8, ASHH1, ASL1, ASL15, ASL5, ASML2, ASP2, ASP4, ASPG1, AST56, AST91, ASY3, AT-HF, AT-HSFB2B, AT-IE, AT-P4H-1, At17.1, AT1G01080, AT1G01115, AT1G01130, AT1G01180, AT1G01225, AT1G01240, AT1G01250, AT1G01305,
AT1G01320, AT1G01355, AT1G01390, AT1G01450, AT1G01490, AT1G01500, AT1G01630, AT1G01830, AT1G01840, AT1G01880, AT1G01930, AT1G02020, AT1G02074, AT1G02080, AT1G02110, AT1G02180, AT1G02210, AT1G02290, AT1G02370, AT1G02380, AT1G02391, AT1G02460, AT1G02470, AT1G02490, AT1G02570,
AT1G02600, AT1G02610, AT1G02620, AT1G02630, AT1G02650, AT1G02660, AT1G02710, AT1G02750, AT1G02810, AT1G02890, AT1G03020, AT1G03040, AT1G03180, AT1G03210, AT1G03280, AT1G03320, AT1G03340, AT1G03365, AT1G03440, AT1G03457, AT1G03590, AT1G03720, AT1G03730, AT1G03820, AT1G03830,
AT1G03920, AT1G04000, AT1G04030, AT1G04140, AT1G04150, AT1G04171, AT1G04210, AT1G04290, AT1G04330, AT1G04340, AT1G04360, AT1G04425, AT1G04430, AT1G04480, AT1G04501, AT1G04555, AT1G04670, AT1G04684, AT1G04790, AT1G04800, AT1G04840, AT1G04880, AT1G04985, AT1G04990, AT1G05020,
AT1G05120, AT1G05205, AT1G05310, AT1G05370, AT1G05380, AT1G05430, AT1G05520, AT1G05540, AT1G05550, AT1G05577, AT1G05640, AT1G05650, AT1G05675, AT1G05710, AT1G05730, AT1G05785, AT1G05805, AT1G05894, AT1G05910, AT1G05920, AT1G05950, AT1G06020, AT1G06060, AT1G06137, AT1G06148,
AT1G06170, AT1G06200, AT1G06340, AT1G06360, AT1G06420, AT1G06450, AT1G06475, AT1G06550, AT1G06710, AT1G06730, AT1G06810, AT1G06840, AT1G06880, AT1G06890, AT1G06930, AT1G06960, AT1G06980, AT1G06990, AT1G07030, AT1G07040, AT1G07070, AT1G07100, AT1G07128, AT1G07135, AT1G07200,
AT1G07210, AT1G07220, AT1G07280, AT1G07300, AT1G07380, AT1G07440, AT1G07473, AT1G07480, AT1G07520, AT1G07550, AT1G07650, AT1G07710, AT1G07750, AT1G07760, AT1G07850, AT1G07930, AT1G07985, AT1G07990, AT1G08050, AT1G08160, AT1G08165, AT1G08270, AT1G08315, AT1G08350, AT1G08440,
AT1G08760, AT1G08890, AT1G08940, AT1G09040, AT1G09050, AT1G09110, AT1G09130, AT1G09170, AT1G09195, AT1G09200, AT1G09250, AT1G09280, AT1G09320, AT1G09400, AT1G09410, AT1G09460, AT1G09510, AT1G09575, AT1G09580, AT1G09625, AT1G09645, AT1G09730, AT1G09812, AT1G09880, AT1G09932,
AT1G09980, AT1G10020, AT1G10040, AT1G10095, AT1G10120, AT1G10260, AT1G10300, AT1G10350, AT1G10385, AT1G10410, AT1G10417, AT1G10610, AT1G10640, AT1G10650, AT1G10652, AT1G10660, AT1G10690, AT1G10747, AT1G10750, AT1G10790, AT1G10810, AT1G10820, AT1G10850, AT1G10865, AT1G10890,
AT1G10900, AT1G11030, AT1G11070, AT1G11112, AT1G11120, AT1G11125, AT1G11160, AT1G11170, AT1G11185, AT1G11210, AT1G11220, AT1G11362, AT1G11370, AT1G11380, AT1G11640, AT1G11660, AT1G11670, AT1G11700, AT1G11710, AT1G11730, AT1G11820, AT1G11915, AT1G11930, AT1G11940, AT1G11950,
AT1G11960, AT1G12000, AT1G12015, AT1G12050, AT1G12070, AT1G12080, AT1G12100, AT1G12120, AT1G12170, AT1G12180, AT1G12190, AT1G12250, AT1G12330, AT1G12380, AT1G12423, AT1G12500, AT1G12590, AT1G12620, AT1G12630, AT1G12672, AT1G12720, AT1G12730, AT1G12790, AT1G12805, AT1G12930,
AT1G12938, AT1G12990, AT1G13195, AT1G13200, AT1G13230, AT1G13240, AT1G13310, AT1G13370, AT1G13380, AT1G13390, AT1G13470, AT1G13485, AT1G13570, AT1G13605, AT1G13607, AT1G13630, AT1G13635, AT1G13640, AT1G13670, AT1G13720, AT1G13760, AT1G13820, AT1G13920, AT1G13930, AT1G13940,
AT1G14040, AT1G14048, AT1G14130, AT1G14180, AT1G14205, AT1G14210, AT1G14250, AT1G14260, AT1G14330, AT1G14340, AT1G14345, AT1G14460, AT1G14480, AT1G14518, AT1G14570, AT1G14580, AT1G14590, AT1G14600, AT1G14630, AT1G14640, AT1G14686, AT1G14688, AT1G14710, AT1G14730, AT1G14755,
AT1G14770, AT1G14820, AT1G14910, AT1G14930, AT1G14990, AT1G15015, AT1G15045, AT1G15090, AT1G15130, AT1G15190, AT1G15230, AT1G15290, AT1G15320, AT1G15330, AT1G15370, AT1G15450, AT1G15560, AT1G15650, AT1G15670, AT1G15740, AT1G15757, AT1G15760, AT1G15840, AT1G15890, AT1G15970,
AT1G16022, AT1G16040, AT1G16220, AT1G16310, AT1G16445, AT1G16500, AT1G16510, AT1G16520, AT1G16550, AT1G16630, AT1G16640, AT1G16670, AT1G16680, AT1G16750, AT1G16760, AT1G16770, AT1G16790, AT1G16825, AT1G16940, AT1G16950, AT1G16960, AT1G17090, AT1G17145, AT1G17150, AT1G17230,
AT1G17285, AT1G17300, AT1G17340, AT1G17345, AT1G17390, AT1G17495, AT1G17500, AT1G17510, AT1G17570, AT1G17640, AT1G17680, AT1G17744, AT1G17780, AT1G17830, AT1G17910, AT1G17930, AT1G17940, AT1G17960, AT1G18070, AT1G18090, AT1G18210, AT1G18265, AT1G18270, AT1G18290, AT1G18382,
AT1G18410, AT1G18440, AT1G18460, AT1G18470, AT1G18610, AT1G18660, AT1G18700, AT1G18720, AT1G18740, AT1G18770, AT1G18810, AT1G18871, AT1G18900, AT1G18950, AT1G19000, AT1G19010, AT1G19025, AT1G19040, AT1G19160, AT1G19230, AT1G19320, AT1G19340, AT1G19370, AT1G19420, AT1G19430,
AT1G19470, AT1G19500, AT1G19530, AT1G19540, AT1G19560, AT1G19600, AT1G19620, AT1G19690, AT1G19715, AT1G19810, AT1G19830, AT1G19835, AT1G19840, AT1G19880, AT1G20132, AT1G20135, AT1G20220, AT1G20240, AT1G20300, AT1G20360, AT1G20370, AT1G20380, AT1G20390, AT1G20500, AT1G20530,
AT1G20540, AT1G20550, AT1G20640, AT1G20670, AT1G20680, AT1G20690, AT1G20730, AT1G20735, AT1G20760, AT1G20790, AT1G20800, AT1G20820, AT1G20823, AT1G20875, AT1G20910, AT1G20970, AT1G21000, AT1G21010, AT1G21060, AT1G21065, AT1G21090, AT1G21140, AT1G21150, AT1G21160, AT1G21300,
AT1G21320, AT1G21327, AT1G21340, AT1G21350, AT1G21440, AT1G21475, AT1G21490, AT1G21500, AT1G21510, AT1G21520, AT1G21528, AT1G21530, AT1G21560, AT1G21660, AT1G21730, AT1G21738, AT1G21800, AT1G21810, AT1G21830, AT1G21835, AT1G21920, AT1G21945, AT1G21960, AT1G21975, AT1G22010,
AT1G22030, AT1G22040, AT1G22060, AT1G22065, AT1G22067, AT1G22080, AT1G22100, AT1G22110, AT1G22140, AT1G22160, AT1G22170, AT1G22180, AT1G22230, AT1G22290, AT1G22350, AT1G22420, AT1G22440, AT1G22480, AT1G22490, AT1G22570, AT1G22600, AT1G22630, AT1G22700, AT1G22720, AT1G22767,
AT1G22790, AT1G22882, AT1G22950, AT1G22980, AT1G23000, AT1G23040, AT1G23050, AT1G23070, AT1G23074, AT1G23130, AT1G23149, AT1G23150, AT1G23170, AT1G23201, AT1G23205, AT1G23240, AT1G23270, AT1G23330, AT1G23340, AT1G23350, AT1G23390, AT1G23440, AT1G23500, AT1G23510, AT1G23530,
AT1G23560, AT1G23620, AT1G23700, AT1G23790, AT1G23910, AT1G23920, AT1G23960, AT1G23980, AT1G24000, AT1G24010, AT1G24030, AT1G24060, AT1G24110, AT1G24130, AT1G24160, AT1G24210, AT1G24212, AT1G24320, AT1G24388, AT1G24420, AT1G24485, AT1G24530, AT1G24570, AT1G24577, AT1G24600,
AT1G24640, AT1G24650, AT1G24735, AT1G24792, AT1G25230, AT1G25240, AT1G25260, AT1G25300, AT1G25320, AT1G25370, AT1G25390, AT1G25472, AT1G25500, AT1G25530, AT1G25550, AT1G25570, AT1G26170, AT1G26190, AT1G26200, AT1G26235, AT1G26290, AT1G26330, AT1G26450, AT1G26540, AT1G26550,
AT1G26558, AT1G26590, AT1G26610, AT1G26680, AT1G26730, AT1G26761, AT1G26762, AT1G26773, AT1G26790, AT1G26798, AT1G26799, AT1G26860, AT1G26911, AT1G26916, AT1G26921, AT1G26930, AT1G26940, AT1G26950, AT1G26970, AT1G27008, AT1G27020, AT1G27040, AT1G27050, AT1G27100, AT1G27135,
AT1G27150, AT1G27170, AT1G27190, AT1G27200, AT1G27210, AT1G27220, AT1G27240, AT1G27250, AT1G27290, AT1G27300, AT1G27385, AT1G27570, AT1G27580, AT1G27595, AT1G27620, AT1G27640, AT1G27660, AT1G27670, AT1G27690, AT1G27750, AT1G27900, AT1G28000, AT1G28002, AT1G28007, AT1G28020,
AT1G28070, AT1G28080, AT1G28090, AT1G28100, AT1G28135, AT1G28160, AT1G28180, AT1G28190, AT1G28280, AT1G28305, AT1G28310, AT1G28390, AT1G28395, AT1G28400, AT1G28510, AT1G28570, AT1G28580, AT1G28591, AT1G28630, AT1G28640, AT1G28730, AT1G28920, AT1G29000, AT1G29010, AT1G29025,
AT1G29030, AT1G29090, AT1G29100, AT1G29160, AT1G29190, AT1G29195, AT1G29290, AT1G29310, AT1G29320, AT1G29550, AT1G29640, AT1G29650, AT1G29660, AT1G29670, AT1G29715, AT1G29730, AT1G29740, AT1G29780, AT1G29820, AT1G29840, AT1G29850, AT1G29950, AT1G29965, AT1G29980, AT1G30016,
AT1G30050, AT1G30060, AT1G30070, AT1G30080, AT1G30090, AT1G30150, AT1G30190, AT1G30260, AT1G30280, AT1G30282, AT1G30310, AT1G30320, AT1G30340, AT1G30350, AT1G30430, AT1G30550, AT1G30660, AT1G30740, AT1G30760, AT1G30820, AT1G30845, AT1G30920, AT1G30945, AT1G31040, AT1G31050,
AT1G31163, AT1G31175, AT1G31210, AT1G31220, AT1G31245, AT1G31250, AT1G31270, AT1G31310, AT1G31319, AT1G31355, AT1G31370, AT1G31380, AT1G31430, AT1G31440, AT1G31460, AT1G31490, AT1G31540, AT1G31670, AT1G31690, AT1G31772, AT1G31780, AT1G31850, AT1G31875, AT1G31900, AT1G31910,
AT1G31935, AT1G31940, AT1G31983, AT1G31990, AT1G32020, AT1G32030, AT1G32090, AT1G32110, AT1G32172, AT1G32190, AT1G32220, AT1G32250, AT1G32280, AT1G32337, AT1G32360, AT1G32390, AT1G32420, AT1G32460, AT1G32470, AT1G32520, AT1G32530, AT1G32570, AT1G32650, AT1G32670, AT1G32700,
AT1G32780, AT1G32860, AT1G32890, AT1G32928, AT1G32930, AT1G33030, AT1G33070, AT1G33080, AT1G33100, AT1G33110, AT1G33120, AT1G33160, AT1G33170, AT1G33200, AT1G33250, AT1G33260, AT1G33265, AT1G33300, AT1G33330, AT1G33370, AT1G33440, AT1G33475, AT1G33480, AT1G33550, AT1G33600,
AT1G33607, AT1G33660, AT1G33680, AT1G33700, AT1G33709, AT1G33740, AT1G33785, AT1G33790, AT1G33835, AT1G33840, AT1G33860, AT1G33880, AT1G33900, AT1G33930, AT1G34030, AT1G34047, AT1G34060, AT1G34150, AT1G34160, AT1G34250, AT1G34300, AT1G34320, AT1G34400, AT1G34405, AT1G34419,
AT1G34440, AT1G34510, AT1G34530, AT1G34545, AT1G34640, AT1G34660, AT1G34680, AT1G34750, AT1G34904, AT1G35143, AT1G35146, AT1G35170, AT1G35183, AT1G35190, AT1G35200, AT1G35220, AT1G35270, AT1G35290, AT1G35330, AT1G35333, AT1G35350, AT1G35365, AT1G35420, AT1G35510, AT1G35513,
AT1G35535, AT1G35560, AT1G35600, AT1G35630, AT1G35660, AT1G35745, AT1G35780, AT1G35790, AT1G35820, AT1G35840, AT1G35880, AT1G35900, AT1G35920, AT1G35950, AT1G35960, AT1G36010, AT1G36020, AT1G36030, AT1G36035, AT1G36050, AT1G36060, AT1G36070, AT1G36078, AT1G36095, AT1G36100,
AT1G36110, AT1G36140, AT1G36185, AT1G36190, AT1G36200, AT1G36210, AT1G36230, AT1G36250, AT1G36280, AT1G36320, AT1G36350, AT1G36360, AT1G36380, AT1G36406, AT1G36420, AT1G36450, AT1G36480, AT1G36510, AT1G36570, AT1G36580, AT1G36620, AT1G36622, AT1G36630, AT1G36640, AT1G36650,
AT1G36670, AT1G36700, AT1G36730, AT1G36732, AT1G36745, AT1G36763, AT1G36880, AT1G36890, AT1G36920, AT1G36922, AT1G36927, AT1G36933, AT1G36936, AT1G36940, AT1G36942, AT1G36960, AT1G36970, AT1G36980, AT1G36990, AT1G37020, AT1G37037, AT1G37038, AT1G37057, AT1G37100, AT1G37113,
AT1G37120, AT1G38140, AT1G38149, AT1G38185, AT1G40078, AT1G40104, AT1G40470, AT1G41840, AT1G41860, AT1G41870, AT1G42310, AT1G42350, AT1G42385, AT1G42390, AT1G42420, AT1G42430, AT1G42440, AT1G42450, AT1G42460, AT1G42470, AT1G42520, AT1G42570, AT1G42700, AT1G42703, AT1G42710,
AT1G42816, AT1G42852, AT1G42924, AT1G42980, AT1G43000, AT1G43010, AT1G43020, AT1G43030, AT1G43040, AT1G43060, AT1G43120, AT1G43145, AT1G43150, AT1G43171, AT1G43245, AT1G43270, AT1G43280, AT1G43300, AT1G43310, AT1G43330, AT1G43387, AT1G43570, AT1G43624, AT1G43665, AT1G43666,
AT1G43675, AT1G43680, AT1G43715, AT1G43723, AT1G43730, AT1G43760, AT1G43777, AT1G43810, AT1G43820, AT1G43845, AT1G43883, AT1G43910, AT1G43940, AT1G43980, AT1G43997, AT1G44010, AT1G44020, AT1G44085, AT1G44120, AT1G44150, AT1G44160, AT1G44191, AT1G44542, AT1G44674, AT1G44740,
AT1G44760, AT1G44790, AT1G44830, AT1G44890, AT1G44920, AT1G44970, AT1G44990, AT1G45010, AT1G45140, AT1G45150, AT1G45160, AT1G45180, AT1G45207, AT1G45231, AT1G45332, AT1G46048, AT1G46192, AT1G46552, AT1G46840, AT1G47271, AT1G47317, AT1G47340, AT1G47360, AT1G47370, AT1G47380,
AT1G47400, AT1G47405, AT1G47460, AT1G47465, AT1G47480, AT1G47625, AT1G47655, AT1G47670, AT1G47690, AT1G47705, AT1G47740, AT1G47765, AT1G47780, AT1G47790, AT1G47810, AT1G47860, AT1G47900, AT1G47940, AT1G47970, AT1G47980, AT1G48040, AT1G48080, AT1G48090, AT1G48100, AT1G48150,
AT1G48195, AT1G48210, AT1G48220, AT1G48230, AT1G48290, AT1G48330, AT1G48510, AT1G48530, AT1G48590, AT1G48598, AT1G48610, AT1G48670, AT1G48730, AT1G48745, AT1G48750, AT1G48780, AT1G48830, AT1G48840, AT1G48870, AT1G48900, AT1G49000, AT1G49030, AT1G49050, AT1G49110, AT1G49170,
AT1G49200, AT1G49210, AT1G49220, AT1G49230, AT1G49250, AT1G49260, AT1G49310, AT1G49360, AT1G49370, AT1G49420, AT1G49440, AT1G49460, AT1G49470, AT1G49475, AT1G49560, AT1G49610, AT1G49790, AT1G49800, AT1G49830, AT1G49850, AT1G49900, AT1G49930, AT1G49940, AT1G49990, AT1G50020,
AT1G50040, AT1G50060, AT1G50100, AT1G50110, AT1G50120, AT1G50130, AT1G50140, AT1G50325, AT1G50390, AT1G50410, AT1G50450, AT1G50470, AT1G50570, AT1G50590, AT1G50603, AT1G50630, AT1G50650, AT1G50660, AT1G50670, AT1G50691, AT1G50730, AT1G50732, AT1G50760, AT1G50820, AT1G50880,
AT1G50930, AT1G50950, AT1G50970, AT1G50980, AT1G51000, AT1G51035, AT1G51050, AT1G51080, AT1G51130, AT1G51172, AT1G51175, AT1G51200, AT1G51230, AT1G51240, AT1G51290, AT1G51300, AT1G51340, AT1G51350, AT1G51355, AT1G51380, AT1G51410, AT1G51520, AT1G51530, AT1G51538, AT1G51570,
AT1G51610, AT1G51720, AT1G51750, AT1G51805, AT1G51810, AT1G51820, AT1G51870, AT1G51970, AT1G51980, AT1G52060, AT1G52110, AT1G52130, AT1G52140, AT1G52155, AT1G52190, AT1G52211, AT1G52300, AT1G52320, AT1G52342, AT1G52350, AT1G52470, AT1G52540, AT1G52560, AT1G52565, AT1G52600,
AT1G52610, AT1G52615, AT1G52695, AT1G52696, AT1G52700, AT1G52710, AT1G52750, AT1G52820, AT1G52825, AT1G52950, AT1G52990, AT1G53023, AT1G53035, AT1G53039, AT1G53050, AT1G53060, AT1G53070, AT1G53100, AT1G53163, AT1G53180, AT1G53210, AT1G53220, AT1G53330, AT1G53345, AT1G53366,
AT1G53370, AT1G53380, AT1G53400, AT1G53410, AT1G53430, AT1G53450, AT1G53460, AT1G53560, AT1G53610, AT1G53620, AT1G53625, AT1G53633, AT1G53635, AT1G53645, AT1G53660, AT1G53785, AT1G53950, AT1G53980, AT1G54010, AT1G54020, AT1G54070, AT1G54095, AT1G54120, AT1G54200, AT1G54220,
AT1G54240, AT1G54310, AT1G54410, AT1G54430, AT1G54440, AT1G54460, AT1G54620, AT1G54660, AT1G54680, AT1G54700, AT1G54740, AT1G54775, AT1G54790, AT1G54820, AT1G54840, AT1G54860, AT1G54890, AT1G54905, AT1G54950, AT1G54955, AT1G55050, AT1G55100, AT1G55152, AT1G55170, AT1G55200,
AT1G55210, AT1G55265, AT1G55270, AT1G55360, AT1G55380, AT1G55460, AT1G55475, AT1G55525, AT1G55530, AT1G55550, AT1G55590, AT1G55615, AT1G55680, AT1G55690, AT1G55700, AT1G55710, AT1G55750, AT1G55800, AT1G55820, AT1G55840, AT1G55928, AT1G55950, AT1G55960, AT1G55964, AT1G56020,
AT1G56140, AT1G56210, AT1G56220, AT1G56230, AT1G56242, AT1G56385, AT1G56390, AT1G56400, AT1G56415, AT1G56418, AT1G56423, AT1G56460, AT1G56480, AT1G56500, AT1G56553, AT1G56610, AT1G56620, AT1G56640, AT1G56660, AT1G56670, AT1G56700, AT1G57550, AT1G57600, AT1G57610, AT1G57650,
AT1G57660, AT1G57670, AT1G57690, AT1G57700, AT1G57710, AT1G57720, AT1G57760, AT1G57765, AT1G57775, AT1G57777, AT1G57780, AT1G57790, AT1G57810, AT1G57835, AT1G57850, AT1G58007, AT1G58010, AT1G58025, AT1G58037, AT1G58040, AT1G58055, AT1G58070, AT1G58090, AT1G58110, AT1G58130,
AT1G58235, AT1G58242, AT1G58248, AT1G58265, AT1G58400, AT1G58410, AT1G58420, AT1G58460, AT1G58561, AT1G58590, AT1G58602, AT1G59453, AT1G59535, AT1G59550, AT1G59630, AT1G59710, AT1G59722, AT1G59740, AT1G59780, AT1G59790, AT1G59800, AT1G59885, AT1G60010, AT1G60060, AT1G60070,
AT1G60095, AT1G60120, AT1G60160, AT1G60230, AT1G60310, AT1G60590, AT1G60610, AT1G60640, AT1G60670, AT1G60783, AT1G60820, AT1G60900, AT1G60990, AT1G60995, AT1G61060, AT1G61065, AT1G61080, AT1G61090, AT1G61093, AT1G61095, AT1G61097, AT1G61105, AT1G61170, AT1G61180, AT1G61230,
AT1G61240, AT1G61255, AT1G61260, AT1G61270, AT1G61320, AT1G61350, AT1G61353, AT1G61360, AT1G61370, AT1G61390, AT1G61420, AT1G61600, AT1G61650, AT1G61660, AT1G61667, AT1G61730, AT1G61740, AT1G61750, AT1G61760, AT1G61795, AT1G61840, AT1G61850, AT1G61890, AT1G61900, AT1G61910,
AT1G61930, AT1G61970, AT1G61980, AT1G62030, AT1G62045, AT1G62050, AT1G62070, AT1G62095, AT1G62120, AT1G62170, AT1G62210, AT1G62225, AT1G62250, AT1G62270, AT1G62290, AT1G62301, AT1G62305, AT1G62310, AT1G62320, AT1G62370, AT1G62410, AT1G62420, AT1G62421, AT1G62480, AT1G62510,
AT1G62520, AT1G62660, AT1G62766, AT1G62863, AT1G62870, AT1G62880, AT1G63010, AT1G63060, AT1G63080, AT1G63100, AT1G63170, AT1G63200, AT1G63220, AT1G63230, AT1G63295, AT1G63300, AT1G63410, AT1G63420, AT1G63430, AT1G63470, AT1G63480, AT1G63490, AT1G63520, AT1G63580, AT1G63660,
AT1G63720, AT1G63730, AT1G63740, AT1G63750, AT1G63820, AT1G63835, AT1G63840, AT1G63850, AT1G63855, AT1G63870, AT1G63920, AT1G63950, AT1G63960, AT1G64050, AT1G64100, AT1G64140, AT1G64142, AT1G64180, AT1G64235, AT1G64290, AT1G64330, AT1G64340, AT1G64355, AT1G64385, AT1G64450,
AT1G64510, AT1G64540, AT1G64610, AT1G64620, AT1G64625, AT1G64700, AT1G64730, AT1G64760, AT1G64830, AT1G64870, AT1G64880, AT1G64890, AT1G64920, AT1G65010, AT1G65020, AT1G65032, AT1G65050, AT1G65150, AT1G65190, AT1G65220, AT1G65240, AT1G65342, AT1G65481, AT1G65510, AT1G65570,
AT1G65690, AT1G65710, AT1G65750, AT1G65760, AT1G65780, AT1G65810, AT1G65845, AT1G65850, AT1G65875, AT1G65900, AT1G65920, AT1G65940, AT1G66020, AT1G66070, AT1G66080, AT1G66100, AT1G66173, AT1G66180, AT1G66210, AT1G66235, AT1G66245, AT1G66250, AT1G66310, AT1G66360, AT1G66450,
AT1G66460, AT1G66480, AT1G66510, AT1G66530, AT1G66650, AT1G66720, AT1G66760, AT1G66810, AT1G66850, AT1G66860, AT1G66870, AT1G66890, AT1G66900, AT1G67000, AT1G67050, AT1G67060, AT1G67105, AT1G67120, AT1G67148, AT1G67150, AT1G67160, AT1G67190, AT1G67200, AT1G67210, AT1G67250,
AT1G67270, AT1G67310, AT1G67325, AT1G67328, AT1G67340, AT1G67350, AT1G67365, AT1G67480, AT1G67530, AT1G67623, AT1G67645, AT1G67650, AT1G67660, AT1G67700, AT1G67720, AT1G67785, AT1G67792, AT1G67800, AT1G67820, AT1G67850, AT1G67865, AT1G67870, AT1G67880, AT1G67900, AT1G67910,
AT1G67950, AT1G68040, AT1G68080, AT1G68140, AT1G68160, AT1G68220, AT1G68230, AT1G68238, AT1G68250, AT1G68330, AT1G68340, AT1G68350, AT1G68360, AT1G68380, AT1G68400, AT1G68430, AT1G68470, AT1G68490, AT1G68500, AT1G68526, AT1G68552, AT1G68568, AT1G68570, AT1G68580, AT1G68585,
AT1G68620, AT1G68710, AT1G68810, AT1G68820, AT1G68905, AT1G68920, AT1G68935, AT1G68945, AT1G68970, AT1G69030, AT1G69140, AT1G69160, AT1G69170, AT1G69250, AT1G69252, AT1G69300, AT1G69350, AT1G69360, AT1G69420, AT1G69430, AT1G69526, AT1G69570, AT1G69572, AT1G69580, AT1G69587,
AT1G69760, AT1G69790, AT1G69818, AT1G69825, AT1G69840, AT1G69860, AT1G69890, AT1G69900, AT1G69910, AT1G69950, AT1G69990, AT1G70000, AT1G70010, AT1G70020, AT1G70030, AT1G70040, AT1G70080, AT1G70100, AT1G70110, AT1G70120, AT1G70130, AT1G70200, AT1G70220, AT1G70250, AT1G70270,
AT1G70280, AT1G70360, AT1G70380, AT1G70390, AT1G70400, AT1G70420, AT1G70470, AT1G70480, AT1G70505, AT1G70518, AT1G70550, AT1G70640, AT1G70740, AT1G70750, AT1G70770, AT1G70780, AT1G70782, AT1G70790, AT1G70810, AT1G70885, AT1G70944, AT1G70970, AT1G70985, AT1G70990, AT1G71070,
AT1G71110, AT1G71240, AT1G71360, AT1G71420, AT1G71690, AT1G71691, AT1G71695, AT1G71700, AT1G71710, AT1G71760, AT1G71828, AT1G71866, AT1G71870, AT1G71900, AT1G72010, AT1G72070, AT1G72120, AT1G72140, AT1G72141, AT1G72180, AT1G72190, AT1G72200, AT1G72210, AT1G72220, AT1G72240,
AT1G72270, AT1G72416, AT1G72430, AT1G72490, AT1G72500, AT1G72570, AT1G72580, AT1G72600, AT1G72690, AT1G72700, AT1G72720, AT1G72800, AT1G72810, AT1G72840, AT1G72852, AT1G72870, AT1G72880, AT1G72890, AT1G72960, AT1G73020, AT1G73066, AT1G73110, AT1G73130, AT1G73180, AT1G73200,
AT1G73350, AT1G73380, AT1G73390, AT1G73440, AT1G73490, AT1G73530, AT1G73580, AT1G73600, AT1G73630, AT1G73660, AT1G73770, AT1G73850, AT1G73875, AT1G73890, AT1G73950, AT1G74010, AT1G74060, AT1G74130, AT1G74205, AT1G74240, AT1G74320, AT1G74360, AT1G74410, AT1G74440, AT1G74458,
AT1G74490, AT1G74510, AT1G74630, AT1G74680, AT1G74730, AT1G74750, AT1G74790, AT1G74840, AT1G74860, AT1G74940, AT1G75000, AT1G75050, AT1G75060, AT1G75070, AT1G75090, AT1G75230, AT1G75260, AT1G75295, AT1G75388, AT1G75394, AT1G75400, AT1G75510, AT1G75530, AT1G75570, AT1G75580,
AT1G75600, AT1G75610, AT1G75620, AT1G75710, AT1G75717, AT1G75730, AT1G75760, AT1G75800, AT1G75810, AT1G75880, AT1G75890, AT1G75900, AT1G75920, AT1G75980, AT1G76010, AT1G76070, AT1G76110, AT1G76140, AT1G76190, AT1G76230, AT1G76240, AT1G76250, AT1G76270, AT1G76280, AT1G76360,
AT1G76400, AT1G76405, AT1G76440, AT1G76580, AT1G76590, AT1G76600, AT1G76610, AT1G76620, AT1G76630, AT1G76660, AT1G76700, AT1G76770, AT1G76800, AT1G76870, AT1G76880, AT1G76892, AT1G76910, AT1G76940, AT1G76954, AT1G76994, AT1G77020, AT1G77060, AT1G77090, AT1G77145, AT1G77150,
AT1G77280, AT1G77290, AT1G77340, AT1G77405, AT1G77460, AT1G77480, AT1G77500, AT1G77525, AT1G77570, AT1G77580, AT1G77610, AT1G77640, AT1G77655, AT1G77660, AT1G77670, AT1G77680, AT1G77682, AT1G77700, AT1G77746, AT1G77750, AT1G77765, AT1G77780, AT1G77810, AT1G77830, AT1G77840

Transcription factor: DOF2.4 (AT2G37590)
